GOBP_PSYCHOMOTOR_BEHAVIOR
Mus musculus, MSigDB 2026.2.Mm, GO biological process

psychomotor behavior

Exact source: GO:0036343

Members (8):
Grcc10 Grpr Grp Gabrb3 Kcnq3 Dpp4 Kcnq2 Ndufs4
